propionyl-CoA catabolic process
Candida tropicalis MYA-3404, Gene Ontology annotations

The chemical reactions and pathways resulting in the breakdown of propionyl-CoA.

Identifier: GO:1902859
Synonyms: propionyl-CoA breakdown; propionyl-CoA catabolism; propionyl-CoA degradation
Parent terms: is a fatty-acyl-CoA catabolic process; is a propionyl-CoA metabolic process
Aspect: biological process
Evidence codes: IEA electronic annotation

Genes annotated directly (1):
- HPD1 (Hpd1p): acts upstream of or within, IEA
